Gene list: PMC7455496-aaz7809 Table S2.xlsx-up Genes Upon coculture-TCR8 CD8
Species: Homo sapiens
Database: Enrichr library Rummagene signatures
Study: PMC7455496
Set type: gene sets mined from supplementary tables of open-access papers
Resource: https://rummagene.com/

Labelled up (41):
MICOS10-NBL1, CHST12, MBNL2, IFITM1, SPATA13, CCSER2, NR3C1, AUTS2, EEIG1, NBL1, PAXX, PMEPA1, TNRC6B, GABARAPL3, SKI, TCAF2, TBCC, PET100, YIPF5, TCAF2C, RPS29, CLIC3, RPS27, TRMO, N4BP2L2,
SMURF2, NXPH4, IFITM3, GABARAPL1, FBXO34, ATOSA, MAT2B, CPNE7, GLCCI1, KLHL6, DNAJC3, GCC2, BCL9L, PDE4DIP, EIF4EBP1, NCOA7
